# cytokinin biosynthetic process

Organism: Candida dubliniensis CD36
Source: Gene Ontology annotations
Aspect: biological process
Evidence codes: IEA electronic annotation

The chemical reactions and pathways resulting in the formation of cytokinins, a class of adenine-derived compounds that can function in plants as growth regulators.

Genes annotated directly (1):
- CD36_81220 (uncharacterized protein): acts upstream of or within, IEA

Identifier: GO:0009691
Synonyms: cytokinin anabolism; cytokinin biosynthesis; cytokinin formation; cytokinin synthesis
Parent terms: is a cytokinin metabolic process; is a hormone biosynthetic process
